Organism: Danio rerio
Source: Gene Ontology annotations
Aspect: biological process
Evidence codes: IBA biological aspect of ancestor; ISS sequence or structural similarity

Genes annotated directly (2):
- apoeb (apolipoprotein Eb): involved in, ISS
- apoc2 (apolipoprotein C2): involved in, IBA

GO term: chylomicron remnant clearance
The process in which a chylomicron remnant is removed from the blood via receptor-mediated endocytosis into liver cells and its constituent parts degraded.
Identifier: GO:0034382
Parent terms: is a triglyceride-rich lipoprotein particle clearance
